Kinase: ACVR2B (activin A receptor type 2B)
Species: Homo sapiens
Database: KEA3, prePPI library
Content: binding partners predicted by PrePPI

Interacting proteins (745):
FN1, MYLK, LAMA5, CCND2, IFT88, MAP1B, NPR2, PRKCB, ILDR2, CCND3, FGF2, AR, ANKH, DYRK1A, MYLK3, PTEN, LATS1, COBL, FGF12, CAMK1, INSM1, PTCD2, MAP3K10, PLK1, PSKH2,
FGF10, JUND, TENM4, RIPPLY2, LMNA, POU3F3, CNPPD1, SOX11, LEFTY2, ENAM, SYNJ2BP, VANGL2, PTGES3, BMP5, ALX4, MAP3K4, CTNNB1, PRKAR1A, MNX1, PRKY, THBS1, CSNK2A1, EGF, SHC1, CGA,
PAK4, PAK2, SMAD3, CHUK, PSPN, LHX1, RFX3, BCL2L11, YWHAZ, MUSK, NELL1, ARID5B, PKD2, HDAC2, CDK5R2, DLX1, MAP3K13, TCF7L2, INHBA, HOXB8, DAPK3, NPR1, RTTN, MSTN, CRKL,
MAP2K6, TNIK, NODAL, TGFBR2, CTNNBIP1, IL6ST, CRIPTO3, SMAD4, PRKCD, PDGFRA, TNK2, CCNP, NOG, PRKCZ, CALCR, SIK1, ADAM17, STAT1, PSEN1, MAP3K7, NOTCH2, ARTN, WNK3, ONECUT1, DGKK,
STK36, TRIB3, NKX2-8, CDC25A, HEY2, BMPR2, LEF1, NRBP2, MMP14, NGFR, BARX2, CSNK1G3, CFTR, PKIA, MAP2K5, TGFB2, CSNK1A1, IL17C, NKX6-1, VEGFB, NKX3-2, AMTN, TAOK2, BCL9, GARRE1,
EMX1, CDK6, NKX2-1, BMP15, TERF2, IFT172, PLK2, WNT5A, NEK3, SCYL1, HS6ST1, LIN7C, BCL11B, TFIP11, FGFR1, FXN, PRKD3, BTK, ASCL1, AAK1, ALDH1A2, GDF2, DNMT3B, AGT, STK26,
DAPK1, FGFR4, GDF5, NIPBL, PLPP3, CAPN10, PDE3B, SRPK1, TBCK, EDNRB, CDK5R1, ADRA1B, DCLK2, SRF, INPPL1, FOXC1, CA2, IRX1, STK25, AMELX, BMP8B, INSR, HDAC4, FOXP4, HLX,
ILK, JAK1, MEN1, HIPK4, PDLIM3, SCRIB, PRKACB, MAP3K20, CSNK1E, CSNK1A1L, PBX1, BARX1, TGFBR3, MYLK4, ELAVL1, TAB2, AKT2, NR0B2, ADNP, PICK1, GLRA1, BRCA1, RIOX1, CAMK2G, IFT52,
VAX2, LTK, YES1, FRMPD4, PDGFRB, KSR2, TFAP2A, MIXL1, TTK, STK38, GBX2, AHSG, GSK3A, CHEK1, PKIB, STAT3, PRKCQ, CSK, KLF10, LRRK2, EPHA6, MAPK4, SNX6, GDF9, AURKA,
HNF1A, ERBB2, ERBB3, TBXT, DLX2, WNT10A, HRAS, NF2, SALL1, RNF2, FGFR3, INHA, TP63, TGFBR1, LRP5, SGPL1, ITK, EPHB2, MAP3K21, NKX2-3, PLAG1, EGFR, FGF9, STK24, NLK,
LDB1, NOTCH1, ALOX15, ABL1, HNF1B, OXT, AKT1, MYC, FLT1, RPS6KA2, GRK5, RPS6KB1, RPS6, PTF1A, CD276, NRG1, GABBR1, CDC50A, ESR1, NIM1K, IL17D, CDK5, HOXD1, FOXH1, ARL6,
GDF15, MAPK6, COL2A1, CDK1, UCP2, IGSF1, BBS7, CCNA2, FST, HES7, ERBB4, BCL2, HIPK2, FGF4, TCF21, ASPH, GDF11, PDE8B, HIPK3, LCK, ARL13B, GAB2, CDK13, OSTN, MED1,
ALPK3, CYP27B1, MSX2, MAST4, PTK2, IRS1, EP300, LEMD3, BAZ1B, RGMA, SYK, SMAD9, PNCK, PIAS2, IRAK1, SNX2, ARRB2, TRIM28, PSMD4, PHKG2, SMAD6, CDKN1C, PLA2G4A, EPB41L5, SOX9,
MAK, GDF3, RUNX2, BMP2, TWIST2, GLI3, INHBB, CDKN1B, TIPARP, LY6E, TAB1, FKBP5, TRAF2, SRC, SPRY2, AMBN, DIPK1B, CDK4, UCMA, SPP1, SMAD2, PDX1, BMP7, JAK3, TNFSF11,
FKBP1B, BMP10, KALRN, NKX2-6, HIF1A, KL, OFD1, FSHB, DYRK1B, GRB10, CDK18, FLVCR1, PPP2CA, ETNK2, ROR2, TAP2, CHD7, PSKH1, TRH, DAG1, PAK1, GNAS, VEGFA, GSC, SP1,
GRB7, FRS2, VAV3, BCOR, INVS, DRD2, IL17F, MESP2, SLC6A1, CEBPA, PITX2, SCYL3, MAP3K5, TGFB3, PTGER3, PKN1, ACVR2A, CCNB1, PTPRN, OVOL1, TSHZ1, NPM1, PRKCE, SMAD1, FOXF1,
SMPD3, GSK3B, DVL2, ACVRL1, GPC3, CDKN2A, ZBTB16, ESRRA, LEFTY1, NCOR2, AMHR2, MAPK11, BMX, CCNT1, LDLRAD4, CDKN2B, MADD, SALL4, HIPK1, FKBP4, PRKAR2A, VAV2, IKBKE, RAF1, LMTK3,
KMT2A, DISP1, SRPK2, PKMYT1, SNX1, ERBIN, PRRX1, BSG, NPPC, PDPK1, JAG2, HEMGN, STAT5B, TNS3, CER1, HSPA5, TLX2, CSRNP1, TRAF4, CCNF, RAG2, POU2F1, MAPKAPK5, DAXX, CLCN2,
DGKQ, RIPK1, DIPK1C, STK11, PKDCC, NTF4, MMS19, NUP133, CHRNA4, NCK2, NGF, ITGA4, NTRK3, BRAF, FGFR2, PTN, P2RX7, BMP4, USP9X, GRK1, RPS6KA3, NEK10, CD8A, DVL1, FSTL1,
GIPC1, GLI1, TOB2, CDKL2, CSNK2A2, WNT3A, PRKCA, CXADR, GDNF, WNT8B, ZBTB17, TSC2, SUFU, RFX6, PCSK9, WNT6, NRTN, ERN2, SMAD7, SNCA, PLEKHA1, CHRNB2, HCK, ACHE, FOXE1,
MAP3K2, MIB1, COQ8A, HOXA13, LHX8, ING2, TCF15, DICER1, PTK2B, CCNG1, ATM, MAP2K7, NEK4, TLK1, KIF3B, STRADA, UBE3A, IRS2, CCNK, PDLIM7, HOXD3, GDF6, FOXA2, NRBP1, VAX1,
BMP8A, HHEX, CIT, IGF1R, ITGA6, ESR2, PHKG1, NSD1, ZAP70, SMAD5, PRKAA1, BCL9L, HSP90AB1, CSNK1G1, TBX1, SKIL, NOS1, GRK2, MAP3K1, MAPK8, ERN1, DLL1, GRB2, YY1, UBE2D3,
CREB1, CDK9, BDNF, GLI2, TSC1, PRDM16, SOST, SKI, INHBE, TFAP4, BMPR1A, CRIPTO, YBX3, ACVR1C, FADS1, CCND1, DCLK1, TUFT1, NEUROD1, SHH, PCGF2, JAK2, PDGFB, DLK1, CUL3,
ARX, MAP3K14, POMK, SIN3A, WNT8A, FGF23, PIM1, EIF2AK3, INHBC, PXK, COLEC12, CLU, BHLHE23, TGIF2, RIOK3, DAPK2, SIRT1, TP53, CSNK1G2, NEK6, THRA, GFRA4, NKX2-2, WNT4, RYK,
CAMKV, DAND5, MSX1, IL6, TH, PKN3, FSTL3, PDE4C, EDARADD, RPS6KC1, PARD3, WNT11, MYLK2, ACVR1, HOXC11, LRP6, IL17B, TIE1, CDKL4, BMPR1B, ZIC3, HOXD13, SPTBN1, PCSK5, ACVR1B,
FYN, LIMK1, CSNK1D, PDGFA, BMP3, UBE2D1, GATA6, DLX5, VCAM1, AMOT, BMP6, TGFBRAP1, KIT, APP, PIM3, PKIG, LLGL2, CITED1, RXRA, TWSG1, TBX5, ENG, MESP1, CCNY, TRAF6,
RAB3A, RBL1, CITED2, HOXA2, AMH, TCF7L1, IHH, EN1, FKBP1A, TINAG, MAP3K11, SMO, SMURF2, ALX1, CCNE1, TRPV4, ALK, CAMKK2, MAP3K19, TGFB1, PAX1, MAP2K3, GDF7, SMURF1, PEG10,
TERF1, PLS3, HDAC7, NAT8B, WNT7A, MEOX2, OTOR, SOX2, GDF10, MAPK1, PYGO2, STUB1, ZFYVE9, TP73, MAP4K1, AXIN2, PDIK1L, LHB, RET, DIPK1A, KDR, FOXF2, BGLAP, TRIB1, PRKAR1B,
DLX6, GATA5, GAS1, HSP90AA1, CASP6, MATK, RBM19, MAPK3, PRKACA, FOXC2, LYN, ADRB2, NID1, CIDEA, PROX1, FOXD1, GATA4, SATB2, PRKDC, RAB8B, MMP20, MECOM, HTT, CCKAR, MAP3K3,
SMARCA4, POU6F1, MARK2, CDK2, EPHA2, CDK7, IL6R, MAPK8IP3, STAT5A, RBPMS, GDF1, ONECUT2, SOX4, CAMK2A, SOCS3, APC, ACVR2B, ABL2, HOXA11, PTPN11
